GO term: minor groove of adenine-thymine-rich DNA binding
Species: Caenorhabditis elegans
Database: Gene Ontology annotations
Description: Binding to a DNA structure formed by the minor groove of adenine-thymine-rich DNA regions. Examples of proteins having this function are AT-rich interaction domain (ARID)-containing proteins.
Identifier: GO:0003680
Synonyms: AT binding; AT DNA binding; AT-rich DNA binding
Parent terms: is a DNA secondary structure binding
Aspect: molecular function
Evidence codes: IDA direct assay

Genes annotated directly (1):
- tbp-1 (TATA-box-binding protein): enables, IDA PMID:8415761
